# RNA cap binding (GO:0000339)

Organism: Homo sapiens
Source: miEAA, GO Annotations indirect mature

microRNAs (332):
hsa-let-7a-5p, hsa-let-7b-5p, hsa-let-7c-5p, hsa-let-7e-5p, hsa-let-7f-5p, hsa-miR-1-3p, hsa-miR-103b, hsa-miR-106b-5p, hsa-miR-10a-3p, hsa-miR-10a-5p, hsa-miR-10b-5p, hsa-miR-1207-5p, hsa-miR-122-5p, hsa-miR-1226-5p, hsa-miR-1227-3p, hsa-miR-1238-3p, hsa-miR-124-3p, hsa-miR-1251-3p, hsa-miR-1252-5p, hsa-miR-125a-5p, hsa-miR-125b-5p, hsa-miR-1277-5p, hsa-miR-128-3p, hsa-miR-1284, hsa-miR-129-1-3p,
hsa-miR-129-2-3p, hsa-miR-1301-3p, hsa-miR-1303, hsa-miR-1343-3p, hsa-miR-1343-5p, hsa-miR-136-5p, hsa-miR-140-5p, hsa-miR-141-3p, hsa-miR-143-5p, hsa-miR-145-5p, hsa-miR-146a-5p, hsa-miR-155-5p, hsa-miR-15b-5p, hsa-miR-16-5p, hsa-miR-17-5p, hsa-miR-181b-5p, hsa-miR-183-5p, hsa-miR-190a-3p, hsa-miR-1914-3p, hsa-miR-192-5p, hsa-miR-193a-5p, hsa-miR-194-3p, hsa-miR-197-3p, hsa-miR-19a-3p, hsa-miR-19b-3p,
hsa-miR-210-5p, hsa-miR-214-5p, hsa-miR-215-5p, hsa-miR-216a-3p, hsa-miR-218-5p, hsa-miR-221-3p, hsa-miR-23b-3p, hsa-miR-24-1-5p, hsa-miR-24-2-5p, hsa-miR-24-3p, hsa-miR-2467-3p, hsa-miR-26a-5p, hsa-miR-26b-5p, hsa-miR-27a-3p, hsa-miR-27b-3p, hsa-miR-296-3p, hsa-miR-3064-3p, hsa-miR-3074-5p, hsa-miR-30a-5p, hsa-miR-30b-5p, hsa-miR-30c-5p, hsa-miR-30d-5p, hsa-miR-30e-5p, hsa-miR-31-3p, hsa-miR-3121-3p,
hsa-miR-3124-3p, hsa-miR-3135b, hsa-miR-3144-5p, hsa-miR-3150b-3p, hsa-miR-3153, hsa-miR-3154, hsa-miR-3158-5p, hsa-miR-3163, hsa-miR-3184-5p, hsa-miR-3187-3p, hsa-miR-3190-3p, hsa-miR-3191-3p, hsa-miR-3200-3p, hsa-miR-339-5p, hsa-miR-345-3p, hsa-miR-34a-5p, hsa-miR-34c-3p, hsa-miR-3609, hsa-miR-361-5p, hsa-miR-3611, hsa-miR-3612, hsa-miR-3613-3p, hsa-miR-3613-5p, hsa-miR-3616-5p, hsa-miR-3652,
hsa-miR-3663-5p, hsa-miR-3664-5p, hsa-miR-3674, hsa-miR-3678-3p, hsa-miR-3681-3p, hsa-miR-3688-5p, hsa-miR-3689d, hsa-miR-3692-5p, hsa-miR-371a-5p, hsa-miR-371b-5p, hsa-miR-372-5p, hsa-miR-373-5p, hsa-miR-374a-5p, hsa-miR-375-3p, hsa-miR-377-5p, hsa-miR-378a-5p, hsa-miR-3924, hsa-miR-3925-3p, hsa-miR-410-3p, hsa-miR-421, hsa-miR-423-5p, hsa-miR-4252, hsa-miR-4261, hsa-miR-4278, hsa-miR-4289,
hsa-miR-4293, hsa-miR-4294, hsa-miR-4302, hsa-miR-431-5p, hsa-miR-4319, hsa-miR-4421, hsa-miR-4422, hsa-miR-4423-5p, hsa-miR-4430, hsa-miR-4435, hsa-miR-4438, hsa-miR-4443, hsa-miR-4446-3p, hsa-miR-4446-5p, hsa-miR-4481, hsa-miR-4490, hsa-miR-4495, hsa-miR-455-3p, hsa-miR-4651, hsa-miR-4652-5p, hsa-miR-4661-5p, hsa-miR-4662a-5p, hsa-miR-4668-5p, hsa-miR-4676-5p, hsa-miR-4684-5p,
hsa-miR-4687-5p, hsa-miR-4693-3p, hsa-miR-4699-5p, hsa-miR-4701-5p, hsa-miR-4704-3p, hsa-miR-4714-5p, hsa-miR-4716-3p, hsa-miR-4716-5p, hsa-miR-4719, hsa-miR-4722-5p, hsa-miR-4723-5p, hsa-miR-4724-3p, hsa-miR-4732-3p, hsa-miR-4732-5p, hsa-miR-4745-5p, hsa-miR-4752, hsa-miR-4755-3p, hsa-miR-4760-3p, hsa-miR-4763-3p, hsa-miR-4765, hsa-miR-4781-3p, hsa-miR-4784, hsa-miR-4786-3p, hsa-miR-4789-3p, hsa-miR-4795-5p,
hsa-miR-4802-5p, hsa-miR-483-5p, hsa-miR-484, hsa-miR-488-5p, hsa-miR-491-5p, hsa-miR-493-3p, hsa-miR-497-5p, hsa-miR-5011-5p, hsa-miR-503-5p, hsa-miR-504-3p, hsa-miR-5047, hsa-miR-505-5p, hsa-miR-5089-5p, hsa-miR-513a-5p, hsa-miR-514a-5p, hsa-miR-516b-5p, hsa-miR-518c-5p, hsa-miR-5192, hsa-miR-5194, hsa-miR-520a-5p, hsa-miR-525-5p, hsa-miR-532-5p, hsa-miR-543, hsa-miR-548a-3p, hsa-miR-548ah-5p,
hsa-miR-548ar-3p, hsa-miR-548az-3p, hsa-miR-548c-3p, hsa-miR-548e-3p, hsa-miR-548e-5p, hsa-miR-548f-3p, hsa-miR-548s, hsa-miR-5582-3p, hsa-miR-5586-3p, hsa-miR-5589-3p, hsa-miR-5690, hsa-miR-5693, hsa-miR-5698, hsa-miR-5699-3p, hsa-miR-570-3p, hsa-miR-573, hsa-miR-575, hsa-miR-588, hsa-miR-593-3p, hsa-miR-606, hsa-miR-6071, hsa-miR-6077, hsa-miR-608, hsa-miR-6081, hsa-miR-6086,
hsa-miR-6131, hsa-miR-6132, hsa-miR-6134, hsa-miR-615-3p, hsa-miR-616-5p, hsa-miR-6165, hsa-miR-619-5p, hsa-miR-642a-3p, hsa-miR-642a-5p, hsa-miR-642b-3p, hsa-miR-644a, hsa-miR-6499-3p, hsa-miR-650, hsa-miR-6501-5p, hsa-miR-6504-3p, hsa-miR-6506-5p, hsa-miR-6514-3p, hsa-miR-6516-5p, hsa-miR-655-5p, hsa-miR-665, hsa-miR-670-3p, hsa-miR-670-5p, hsa-miR-6721-5p, hsa-miR-6732-3p, hsa-miR-6733-5p,
hsa-miR-6734-5p, hsa-miR-6738-5p, hsa-miR-6739-5p, hsa-miR-6740-3p, hsa-miR-6753-5p, hsa-miR-6756-5p, hsa-miR-6758-5p, hsa-miR-6766-5p, hsa-miR-6779-3p, hsa-miR-6781-5p, hsa-miR-6782-5p, hsa-miR-6783-3p, hsa-miR-6789-5p, hsa-miR-6790-3p, hsa-miR-6794-5p, hsa-miR-6810-5p, hsa-miR-6811-3p, hsa-miR-6813-3p, hsa-miR-6817-3p, hsa-miR-6818-3p, hsa-miR-6818-5p, hsa-miR-6819-3p, hsa-miR-6821-3p, hsa-miR-6823-5p, hsa-miR-6824-5p,
hsa-miR-6829-5p, hsa-miR-6830-3p, hsa-miR-6832-5p, hsa-miR-6833-5p, hsa-miR-6834-5p, hsa-miR-6835-3p, hsa-miR-6836-5p, hsa-miR-6843-3p, hsa-miR-6848-3p, hsa-miR-6849-3p, hsa-miR-6851-5p, hsa-miR-6854-5p, hsa-miR-6856-5p, hsa-miR-6858-3p, hsa-miR-6860, hsa-miR-6866-5p, hsa-miR-6870-5p, hsa-miR-6873-3p, hsa-miR-6877-3p, hsa-miR-6877-5p, hsa-miR-6880-5p, hsa-miR-6882-3p, hsa-miR-6895-3p, hsa-miR-7-1-3p, hsa-miR-7-2-3p,
hsa-miR-7-5p, hsa-miR-7110-3p, hsa-miR-7111-5p, hsa-miR-7112-5p, hsa-miR-7113-3p, hsa-miR-7151-3p, hsa-miR-7152-5p, hsa-miR-7156-3p, hsa-miR-744-3p, hsa-miR-744-5p, hsa-miR-759, hsa-miR-766-3p, hsa-miR-769-3p, hsa-miR-769-5p, hsa-miR-7705, hsa-miR-7844-5p, hsa-miR-7847-3p, hsa-miR-7976, hsa-miR-7977, hsa-miR-8062, hsa-miR-874-5p, hsa-miR-877-3p, hsa-miR-877-5p, hsa-miR-891a-3p, hsa-miR-92a-2-5p,
hsa-miR-92a-3p, hsa-miR-92b-5p, hsa-miR-93-3p, hsa-miR-935, hsa-miR-939-5p, hsa-miR-96-3p, hsa-miR-98-5p
